# DNA replication, Okazaki fragment processing (GO:0033567)

Organism: Saccharomyces cerevisiae
Source: YeastEnrichr library GO Biological Process 2018
Set type: genes annotated to a Gene Ontology biological process

Genes (12):
- CDC9 (DNA ligase (ATP) CDC9)
- MGS1 (ssDNA-dependent ATPase MGS1)
- MPH1 (3'-5' DNA helicase)
- POL3 (DNA-directed DNA polymerase delta POL3)
- POL31 (DNA-directed DNA polymerase delta subunit POL31)
- POL32 (DNA polymerase delta subunit POL32)
- RAD27 (multifunctional nuclease RAD27)
- RNH1 (RNA-DNA hybrid ribonuclease)
- RNH201 (ribonuclease H2 catalytic subunit RNH201)
- RNH202 (Rnh202p)
- RNH203 (Rnh203p)
- YEN1 (crossover junction endodeoxyribonuclease)
